Organism: Homo sapiens
Source: miEAA, miRBase Seed family mature

microRNAs (1):
hsa-miR-29c-5p

microRNA set: GACCGAU
